# asymmetric stem cell division

Organism: Drosophila melanogaster
Source: Gene Ontology annotations
Aspect: biological process
Evidence codes: IMP mutant phenotype

Division of a stem cell during which it retains its identity and buds off a daughter cell with a new identity.

Genes annotated directly (2):
- Sara (Smad anchor for receptor activation): involved in, IMP PMID:24803650
- wake (wide awake): involved in, IMP PMID:25088559

Further genes annotated to more specific terms (24):
- ALiX (ALG-2 interacting protein X)
- Alms1a (Alstrom syndrome 1a)
- asp (abnormal spindle)
- aurB (aurora B)
- bam (bag of marbles)
- chico (chico)
- dally (division abnormally delayed)
- eff (effete)
- egg (eggless)
- eIF4A (eukaryotic translation initiation factor 4A)
- InR (Insulin-like receptor)
- l(2)gd1 (lethal (2) giant discs 1)
- loqs (loquacious)
- mad2 (mad2)
- Mgtor (Megator)
- mir-278 (mir-278 stem loop)
- mir-7 (mir-7 stem loop)
- Mps1 (Monopolar spindle 1)
- pelo (pelota)
- piwi (P-element induced wimpy testis)
- shrb (shrub)
- Su(var)3-9 (Suppressor of variegation 3-9)
- twin (twin)
- wcd (wicked)

Identifier: GO:0098722
Parent terms: is a asymmetric cell division; is a stem cell division
Child terms with annotated genes: germline stem cell asymmetric division (24)
